# abnormal wrist joint morphology

Organism: Mus musculus
Source: Mouse Genome Informatics, Mammalian Phenotype annotations of single-gene genotypes

any structural anomaly of the joint connecting the forelimb zeugopod skeleton with the carpal skeleton

Genes whose perturbation gives this phenotype (1):
- Tnf (tumor necrosis factor): Tnf<Bpsm1>/Tnf<Bpsm1> PMID:26195802

Identifier: MP:0030814
Synonyms: abnormal carpal region joint morphology
Parent terms: is a abnormal hand joint morphology
